Organism: Homo sapiens
Source: Harmonizome dataset PFOCR Pathway Figure Associations 2023
Set type: pathway

Genes (32):
C9 VWF F8 CR2 F11 C4B F7 C6 C3 PROS1 THBD CD59 KLKB1 F9 PLG F10 C7 F2 CR1 C5 C2 PLAU A2M F5 PLAUR
C4A PROC F2R CPB2 PLAT F12 F3

Gene list: PMC2939656__F4
Complement/Coagulation pathway activation (Pathway Figure Optical Character Recognition, )
Study: PMC2939656
Link: https://pfocr.wikipathways.org/figures/PMC2939656__F4.html
